# phosphoglycerate mutase activity

Organism: Rattus norvegicus
Source: Gene Ontology annotations
Aspect: molecular function
Evidence codes: IBA biological aspect of ancestor; IDA direct assay; IEA electronic annotation; ISO sequence orthology; ISS sequence or structural similarity

Catalysis of the reaction: (2R)-2-phosphoglycerate = (2R)-3-phosphoglycerate.

Genes annotated directly (3):
- Bpgm (bisphosphoglycerate mutase): enables, IEA
- Pgam1 (phosphoglycerate mutase 1): enables, IDA PMID:1314249; IEA; ISS; IBA; 1 more
- Pgam2 (phosphoglycerate mutase 2): enables, IDA PMID:15720133; IDA PMID:2158448; IDA PMID:2850701; IEA; 3 more

Identifier: GO:0004619
Synonyms: PGM
Parent terms: is a intramolecular phosphotransferase activity
